SYNGR2
Homo sapiens, miEAA, NPInter mature

microRNAs (24):
- hsa-miR-129-1-3p
- hsa-miR-129-2-3p
- hsa-miR-1324
- hsa-miR-140-3p
- hsa-miR-200c-3p
- hsa-miR-3065-3p
- hsa-miR-3153
- hsa-miR-3160-3p
- hsa-miR-3192-5p
- hsa-miR-324-3p
- hsa-miR-340-3p
- hsa-miR-369-3p
- hsa-miR-374a-3p
- hsa-miR-374b-3p
- hsa-miR-455-3p
- hsa-miR-493-3p
- hsa-miR-495-3p
- hsa-miR-497-3p
- hsa-miR-515-3p
- hsa-miR-519e-3p
- hsa-miR-520a-3p
- hsa-miR-525-3p
- hsa-miR-570-3p
- hsa-miR-655-3p
